# GOBP_NUCLEAR_TRANSCRIBED_MRNA_CATABOLIC_PROCESS_NONSENSE_MEDIATED_DECAY

Organism: Homo sapiens
Source: MSigDB 2026.2.Hs, GO biological process

nuclear-transcribed mRNA catabolic process, nonsense-mediated decay

Members (37):
A1CF, ALYREF, APOBEC1, CASC3, CTIF, DCP2, DHX34, EIF3E, EIF4A3, GSPT1, HNRNPAB, MAGOH, MAGOHB, NBAS, NCBP1, NCBP2, PABPC1, PNRC2, PYM1, RBM8A, RC3H1, RNPS1, SKIC2, SKIC3, SKIC8,
SMG1, SMG5, SMG6, SMG7, SMG8, SMG9, SYNCRIP, UPF1, UPF2, UPF3A, UPF3B, ZC3H12A

Exact source: GO:0000184
